Organism: Saccharomyces cerevisiae S288C
Source: Gene Ontology annotations
Aspect: molecular function
Evidence codes: IBA biological aspect of ancestor; IEA electronic annotation; ISS sequence or structural similarity; RCA reviewed computational analysis

Genes annotated directly (1):
- ADE57 (bifunctional aminoimidazole ribotide synthase/glycinamide ribotide synthase): enables, IEA; ISS; IBA; RCA (part of purine nucleotide biosynthetic process; occurs in cytosol; has input ATP(4-); has input glycine zwitterion; has input 5-phospho-beta-D-ribosylaminium(1-)); 4 more

GO term: phosphoribosylamine-glycine ligase activity
Catalysis of the reaction: 5-phospho-D-ribosylamine + ATP + glycine = N(1)-(5-phospho-D-ribosyl)glycinamide + ADP + 2 H+ + phosphate.
Identifier: GO:0004637
Parent terms: is a ligase activity, forming carbon-nitrogen bonds
